Gene set: BIOCARTA_SLRP_PATHWAY
Species: Mus musculus
Database: MSigDB 2026.2.Mm, BioCarta pathways
Description: Small Leucine-rich Proteoglycan (SLRP) molecules

Members (6):
Bgn, Dcn, Epyc, Fmod, Kera, Lum
